Gfi1 (growth factor independent 1 transcription repressor) (part 2 of 2)
Mus musculus, UniBind robust binding sites

Method: ChIP-seq peaks with a well-placed motif match, within 1000 bases of a transcription start site; from most of the collection's experiments

Genes with a site, most supported first, continued:
Or11m3, Kansl2, Gm29331, Ddx23, Troap, Gm34284, Kcnh3, Mcrs1, 1700120C14Rik, Gm25897, Lima1, ENSMUSG00000090500, Gm49494, ENSMUSG00000037438, Dip2b, Smagp, Bin2, Cela1, Galnt6, Slc4a8, Atg101, Gm49499, Zfp740, Itgb7, Prr13,
Mir688, Hoxc6, D930007P13Rik, Nfe2, Gpr84, Nlrc3, Trap1, Nmral1, Ubald1, Glyr1, Ubn1, Ppl, Hapstr1, Clec16a, ENSMUSG00000115911, Snn, Shisa9, A930007A09Rik, Nde1, Marf1, Snai2, Cebpd, Gm18334, Fgd4, Igll1,
Ppm1f, Mapk1, Ypel1, Ccdc116, Ydjc, ENSMUSG00000096434, Lztr1, Smpd4, AA914427, Zdhhc8, Ranbp1, Trmt2a, Arvcf, B3gnt5, Yeats2, Abcf3, Gm15760, Eif4g1, Polr2h, ENSMUSG00000117327, Fetub, Eif4a2, Snord2, St6gal1, Rtp4,
A230028O05Rik, Ccdc50, ENSMUSG00000101888, Atp13a3, Gm49679, Acap2, ENSMUSG00000116946, Gm49731, Bex6, Pcyt1a, ENSMUSG00000116957, Tnk2os, Fyttd1, Rubcn, Lrch3, Zfp148, 1700007L15Rik, Gm15657, Itgb5, Parp9, Dtx3l, Gm23080, Hgd, Ndufb4, ENSMUSG00000084602,
Lrrc58, Tmem39a, Arhgap31, B4galt4, Upk1b, Rmp64, Cd200r4, Cd200r3, Ccdc80, Atg3, Slc35a5, ENSMUSG00000062284, Btla, Abhd10, Phldb2, Cip2a, Dzip3, Ift57, ENSMUSG00000087066, Cd47, Bbx, 4930542D17Rik, Nfkbiz, Nit2, ENSMUSG00000097876,
St3gal6, Ftdc1, Cpox, Crybg3, Nsun3, Epha3, Samsn1, Gm45029, Gm49604, Mir155hg, Usp16, Tiam1, Scaf4, Paxbp1, 4931406G06Rik, Il10rb, Ifnar1, Gm7860, Ifngr2, Tmem50b, Gart, Rcan1, Clic6, Gm49722, Gm49723,
Cbr3, ENSMUSG00000116947, Gm6599, Hmgn1, Get1, ENSMUSG00000023795, Gm49797, Arid1b, 3300005D01Rik, Snx9, Synj2, Dynlt1b, T2, Pde10a, C030013G03Rik, Tcte2, Gm49936, ENSMUSG00000116655, Dll1, Tbp, Psmb1, Pdcd2, Prdm9, Zfp160, Zfp54,
Zfp760, Zfp229, Tnfrsf12a, Prss21, Atp6v0c, Eci1, Tsc2, Nthl1, Ift140, Cramp1, Tpsab1, Cacna1h, Rab40c, Gm16278, Decr2, Pgap6, Atp6v0e, Uqcc2, Zfp523, Def6, ENSMUSG00000002250, Fkbp5, Srpk1, Mapk13, Stk38,
Srsf3, Gm16196, Trp53cor1, Cpne5, Ppil1, Gm50068, Pi16, ENSMUSG00000092731, Slc37a1, Pknox1, ENSMUSG00000093323, Gm50455, Zfp870, Cyp4f41-ps, Zfp472, Zfp952, Adamts10, Angptl4, Cd320, H2-Oa, Brd2, Gm50336, Gm50335, Psmb8, Btnl2,
Ppt2, Gm20460, Nelfe, Skic2, 1110038B12Rik, Gm25744, Hspa1b, Hspa1l, Hspa1a, Sapcd1, Msh5, Ddah2, Ly6g6e, Prrc2a, Gm17705, Lst1, H2-D1, Cchcr1, Tcf19, Gm20442, Nrm, Ppp1r18, ENSMUSG00000087443, Gm20545, H2-M10.2,
Trim26, Ppp1r11, Gabbr1, H2-M3, ENSMUSG00000118642, Adgrf1, Slc25a27, Cyp39a1, ENSMUSG00000070209, ENSMUSG00000089849, Runx2, ENSMUSG00000073394, Nfkbie, Slc29a1, Gm25008, Vegfa, ENSMUSG00000117287, Gtpbp2, Dlk2, Rrp36, Ppp2r5d, Pex6, Cnpy3, Pex39, Rpl7l1,
Taf8, Ccnd3, Tfeb, Mdfi, Trem1, Trem3, Treml2, Treml6, Trem2, Plcl2, Satb1, Zfp959, Fem1a, Ptprs, Safb2, Safb, Tnfsf9, Gm11110, Tnfsf14, Trip10, Man2a1, Gm17133, Themis3, Zbtb14, ENSMUSG00000117069,
ENSMUSG00000117053, Gm20703, Tgif1, Gm9320, Myl12b, Lpin2, Ndc80, Mettl4-ps1, Spdya, Togaram2, Gm49923, Lbh, Lclat1, E330032C10Rik, Galnt14, Nlrc4, Gm50020, Rasgrp3, Cdc42ep3, Cyp1b1, ENSMUSG00000117375, Thumpd2, Cox7a2l, Gm49967, Gm19696,
Dync2li1, Gm49969, Six2, Rhoq, Gm30794, Msh2, Gm4832, Gm22542, Foxn2, Ston1, Mettl4, 2700099C18Rik, Bambi, Zfp438, ENSMUSG00000117556, Thoc1, Riok3, Rmc1, Ss18, Taf4b, Kctd1, Mapre2, Zfp397, Zfp24, Tpgs2,
AW554918, Celf4, Slc25a46, ENSMUSG00000092124, ENSMUSG00000089529, Gm10548, Fam13b, Egr1, Etf1, Hspa9, ENSMUSG00000088059, Mir1949, Spata24, Gm50318, Sting1, Nrg2, Ndufa2, Ik, ENSMUSG00000065145, Pcdhb14, Pcdhga3, BC037039, Spry4, ENSMUSG00000118257, ENSMUSG00000099488,
Fgf1, Gm15336, Nr3c1, Prelid2, Lars1, Ticam2, Dtwd2, Gm16283, Snx2, Csnk1g3, Aldh7a1, Lmnb1, C330018D20Rik, Ndst1, ENSMUSG00000080779, Slc6a7, Hmgxb3, Napg, Txnl1, Wdr7, Gm50368, Oacyl, Pmaip1, Mppe1, Ptpn2,
Mc5r, 4930546C10Rik, Tcf4, Rab27b, 4930503L19Rik, Stard6, Mbd2, Smad4, Mapk4, Gm9925, Acaa2, ENSMUSG00000088689, Gm23119, ENSMUSG00000076229, ENSMUSG00000117754, BC031181, Gm50313, Gm20544, Ark2c, Haus1, Kcng2, D330025C20Rik, Nfatc1, ENSMUSG00000117888, 4930445N18Rik,
Gm52988, Socs6, Mrpl21, Ighmbp2, ENSMUSG00000117739, Aldh3b1, Unc93b1, Cdk2ap2, Coro1b, Rad9a, Gm30082, Kdm2a, Rbm4, Actn3, Zdhhc24, Bbs1, Slc29a2, B4gat1, Gm50388, Pacs1, Eif1ad, Banf1, Cfl1, Kat5, Map3k11,
Pcnx3, Slc25a45, Znhit2, Vps51, Sac3d1, Snx15, Ppp2r5b, Ehd1, Gm14963, Gm50198, Men1, Map4k2, Sf1, ENSMUSG00000079467, Nrxn2, Gm50151, Prdx5, Gm54798, Rcor2, Atl3, Slc3a2, Wdr74, Tmem179b, Snora57, 1810009A15Rik,
Mir5136, Gm49416, Scgb1a1, Incenp, ENSMUSG00000118100, Gm50324, Mir6993, ENSMUSG00000118330, Tmem138, Cyb561a3, Tmem132a, Zp1, Stx3, Gm47242, Fam111a, ENSMUSG00000086213, Zfp91, Lpxn, Gm44505, Or9i14, Tle4, Gna14, Vps13a, ENSMUSG00000046388, Prune2,
ENSMUSG00000099316, Gcnt1, Anxa1, Gda, Cemip2, 2410080I02Rik, Tjp2, Dmrt3, Smarca2, Rfx3, Plpp6, Spata6l, Cd274, Il33, Sgms1, Gm29863, Rnls, Gm50239, Ifit3b, Slc16a12, ENSMUSG00000098742, Rpp30, Tnks2, Exoc6, Cyp26a1,
Hells, Lcor, Pi4k2a, R3hcc1l, Got1, Dnmbp, Gm50323, Scd2, Scd4, Slf2, ENSMUSG00000117848, Tlx1, ENSMUSG00000100417, Poll, Dpcd, Nolc1, Cuedc2, Cnnm2, Sh3pxd2a, Sfr1, Add3, 1700001K23Rik, Mxi1, Smndc1, ENSMUSG00000117768,
Smc3, Gm50402, Gm16299, Tcf7l2, ENSMUSG00000099746, Casp7, Atrnl1, Gfra1, Mir3086, Csf2ra, Nmt2, Dclre1c, Suv39h2, Prpf18, Sephs1, Echdc3, Gata3, ENSMUSG00000025783, Atp5f1c, Kin, Ankrd16, Fbh1, Mindy3, Vim, Hacd1,
Stam, Stamos, Arl5b, Nsun6, Skida1, ENSMUSG00000081619, Pdss1, ENSMUSG00000069136, Abi1, Acbd5, Ehmt1, Dph7, Pnpla7, Nelfb, Slc34a3, Anapc2, Ssna1, Grin1, Sapcd2, Fut7, Traf2, Phpt1, Camsap1, Sec16a, Surf6,
Surf2, Surf1, Fam163b, AA645442, Gm25541, Gm13421, Tsc1, Gm13547, Urm1, Ptpa, Cstad, Gm32316, 1700001O22Rik, Ass1, Prdm12, ENSMUSG00000085224, ENSMUSG00000090157, ENSMUSG00000050592, Swi5, Ak1, Sh2d3c, Tor2a, Zbtb34, Pbx3, Phf19,
Rab14, ENSMUSG00000084768, Stom, Glt6d2, Gm43760, Mrrf, Rbm18, ENSMUSG00000087187, Ptgs1, Rabgap1, Zbtb26, Zbtb6, ENSMUSG00000105046, Gm25081, ENSMUSG00000082508, Rpl35, Arpc5l, Ppp6c, Arhgap15, Zeb2, ENSMUSG00000098320, Gm13470, Rnd3, Rif1, Arl5a,
A430018G15Rik, Pkp4, Ccdc148, Baz2b, ENSMUSG00000086603, Gm13565, Scn2a, Cers6, Fastkd1, Sp5, Gm13632, 6430710C18Rik, Sp3, Gpr155, ENSMUSG00000087176, Hoxd11, Hoxd8, ENSMUSG00000086576, ENSMUSG00000082152, Rbm45, Plekha3, Ppp1r1c, Dnajc10, Dusp19, Ctnnd1,
Clp1, P2rx3, Or4c117, Mtch2, Pacsin3, Arfgap2, Cstpp1, Ambra1, Phf21a, Pex16, 4631405J19Rik, Tspan18, Cd82, Ttc17, 2810002D19Rik, Rag2, Iftap, Trim44, Cd44, Lmo2, Gm13885, Rcn1, Pax6, Platr8, Or4k51,
Slc12a6, ENSMUSG00000096764, Fmn1, Arhgap11a, Zfp770, Dph6, Gm13972, Plcb2, Ccdc9b, Rad51, Nusap1, Oip5, Mga, Sptbn5, Vps39, Tmem87a, Ganc, Capn3, Zfp106, Ubr1, Tubgcp4, Zscan29, Ckmt1, Serf2, Gm22953,
ENSMUSG00000081967, Wdr76, Ctdspl2, Mageb3, Spg11, Slc30a4, Myef2, Shc4, Cops2, Galk2, Dtwd1, ENSMUSG00000088200, Ncaph, Astl, Adra2b, Zfp661, Mall, Nphp1, Bub1, Morrbid, Polr1b, Chchd5, Gm25703, Stk35, Ubox5,
Fastkd5, Slc4a11, Dnaaf9, Siglec1, Ap5s1, Mavs, Pank2, Gm14233, Rnf24, Pcna, ENSMUSG00000087377, Gm22245, Snrpb2, Gm26165, Zfp133-ps, Rbbp9, Insm1, Cd93, Gzf1, Zfp1001, Cst7, Entpd6, Abhd12, Angpt4, Fam110a,
H13, Tm9sf4, Kif3b, ENSMUSG00000082283, Commd7, Cdk5rap1, a, ENSMUSG00000084897, Ncoa6, Acss2, Gm15557, Cep250, Ergic3, 6430550D23Rik, Aar2, Sla2, Rpn2, Vstm2l, Mafb, Srsf6, Ywhab, Sdc4, Pigt, Ube2c, ENSMUSG00000086453,
Zswim1, Mmp9, Gm25569, Eya2, Zmynd8, Ncoa3, Gm11464, Cse1l, Rnf114, ENSMUSG00000085914, Mocs3, Dpm1, ENSMUSG00000093752, Gm25214, Rtf2, LOC118568483, ENSMUSG00000087442, Pmepa1, Gnas, Uckl1, Pex2, Il7, Gm16685, Hey1, Mrps28,
Tpd52, ENSMUSG00000088229, C030034L19Rik, Zfp704, ENSMUSG00000088004, Pde7a, Crh, ENSMUSG00000048106, Hltf, Ect2, 1700125G22Rik, Fndc3b, Tnik, Actrt3, Prkci, Zfp639, Sox2ot, Atp11b, Bbs7, Afg2a, Nudt6, Gm12564, Gm43820, Ankrd50, 4930577N17Rik,
Gm38160, Foxo1, Gm20402, Mab21l1, Rnf13, Selenot, AU022133, Rpl13-ps6, ENSMUSG00000036381, ENSMUSG00000102564, Plch1, Gmps, Il12a, Trim59, Bche, Serpini1, Pdcd10, Fnip2, 4930589L23Rik, Tmem144, Gask1b, ENSMUSG00000102191, Gria2, Map9, Npy2r,
Plrg1, Tmem131l, ENSMUSG00000074513, Tmem154, Glt28d2, Gm37240, ENSMUSG00000106508, Lrba, Fcrl1, Fcrl5, Prcc, Bcan, Mef2d, Cct3, Tsacc, Bglap3, Sema4a, Gm37584, Khdc4, Gm43714, Muc1, Zbtb7b, Gm15417, Shc1, Pbxip1,
Ube2q1, Gm8969, Atp8b2, Tpm3, Chtop, S100a3, S100a2, S100a4, Loricrin, S100a10, Snx27, ENSMUSG00000084846, Mir7013, ENSMUSG00000085956, Gabpb2, Gm16740, BC028528, Bola1, H2ac18, Gm20634, ENSMUSG00000105610, ENSMUSG00000097041, ENSMUSG00000064796, Terc, Acp6,
Chd1l, Gm43075, Pde4dip, Sec22b, Gm15999, Notch2, Phgdh, Gm43121, Tent5c, ENSMUSG00000053957, ENSMUSG00000106227, Tspan2, Tspan2os, Sike1, Nras, Olfml3, Gm10964, Hipk1, Ptpn22, ENSMUSG00000104973, Gm24223, St7l, Capza1, Rap1a, Atp5pb,
Cimap3, ENSMUSG00000106093, Kcna2, Lamtor5, Csf1, Gstm6, Gstm1, Atxn7l2, Psma5, ENSMUSG00000085102, Eeig2, Vav3, Ntng1, Prmt6, Rnpc3, S1pr1, Gm9889, Gm43108, Gm43107, Dbt, Sass6, Trmt13, Gm29736, Dpyd, ENSMUSG00000084674,
Abcd3, Dnttip2, ENSMUSG00000057359, Mir760, ENSMUSG00000105057, Bcar3, Usp53, Mettl14, Camk2d, Gm43005, Ank2, Neurog2, Ap1ar, Gm43653, Elovl6, Gm35986, ENSMUSG00000092701, Mcub, Sec24b, Lef1, Lef1os1, Cxxc4, Slc39a8, Ppp3ca, ENSMUSG00000106439,
Dnajb14, Gm43088, Eif4e, Mir1956, Tspan5, Gbp5, Gm24728, Znhit6, Rpf1, ENSMUSG00000048652, Prkacb, Gm43573, Adgrl4, Dnajb4, St6galnac5, Gm24395, Ankrd13c, ENSMUSG00000088790, Gm24337, Tox, ENSMUSG00000096388, Rab2a, Asph, ENSMUSG00000092724, Ndufaf6,
Gm11827, Virma, Rad54b, Gem, Pdp1, 1700123M08Rik, Tmem67, Rbm12b2, Runx1t1, Otud6b, Calb1, Parail, Rmdn1, Usp45, Fbxl4, ENSMUSG00000087049, Casp8ap2, Mdn1, ENSMUSG00000081592, Smim8, Tzmp1, Topors, Smu1, ENSMUSG00000056412, B4galt1,
Gm26049, Dcaf12, Pigo, Atosb, ENSMUSG00000096974, Ccdc107, Rmrp, ENSMUSG00000085351, ENSMUSG00000092675, Clta, Gne, Zcchc7, Exosc3, Trim14, Gm16731, Coro2a, Tbc1d2, Tex10, ENSMUSG00000080850, Baat, Nipsnap3a, Slc44a1, n-R5s185, ENSMUSG00000087077, Ptgr1,
Prpf4, Cdc26, Pole3, 4933430I17Rik, Rgs3, Gm24234, Tnfsf8, Trim32, Megf9, Nfib, Zdhhc21, Psip1, Ccdc171, Gm12550, Rps6, ENSMUSG00000073809, Gm13286, ENSMUSG00000086074, Ifna4, Wincr1, Gm12602, Cdkn2a, Elavl2, Caap1, Cyp2j9,
0610025J13Rik, Itgb3bp, Cachd1, Ak4, Dnajc6, Mier1, Dnai4, Acot11, Tmem59, Tceanc2, Lrrc42, Ift25, Ndc1, Glis1, ENSMUSG00000092723, Lrp8, Lrp8os3, Magoh, Czib, Tut4, Orc1, Prpf38a, Txndc12, Nrdc, Cdkn2c,
Faf1, Spata6, Foxd2, Foxd2os, Tal1, P3r3urf, Gm49337, Ipp, Ccdc17, C530005A16Rik, Nasp, Akr1a1, ENSMUSG00000086417, Hectd3, ENSMUSG00000094405, ENSMUSG00000096280, Rnf220, ENSMUSG00000087228, Kdm4a, Med8, Szt2, Zfp691, Ppcs, Zmynd12, Cited4,
Nfyc, Exo5, Trit1, Gm12900, Ndufs5, Dnali1, Snip1, Zmym4, Gm12939, Smim12, Gjb3, Tlr12, Fndc5, Gm15906, Yars1, S100pbp, Zbtb8a, Pef1, Epb41, ENSMUSG00000084869, Snora44, ENSMUSG00000064949, Rpa2, ENSMUSG00000081647, Ahdc1,
Gpr3, Gpn2, Rps6ka1, ENSMUSG00000049410, Sh3bgrl3, Pdik1l, Stmn1, ENSMUSG00000092812, Paqr7, Runx3, ENSMUSG00000086884, Grhl3, Pnrc2, Fuca1, Lypla2, Hnrnpr, Luzp1, Ephb2, Usp48, Tmco4, Nbl1, Micos10, Akr7a5, Slc66a1, ENSMUSG00000080708,
Sdhb, Crocc, Fbxo42, Epha2, Spen, Fblim1, Tmem82, Gm13053, Dhrs3, ENSMUSG00000078494, Mad2l2, Mtor, Dffa, Gm13065, Spsb1, H6pd, Slc2a5, ENSMUSG00000087094, Eno1, Rere, Vamp3, Phf13, Gm9768, Plekhg5, Gabrd,
Gnb1, Nadk, Atad3a, Cdk6, Mterf1b, Cdk14, Abcb1b, Gm5106, Tmem243, Dmtf1, Sema3a, Gm43719, ENSMUSG00000059179, Gnai1, Fam185a, Ccdc146, Armc10, Fbxl13, Psmc2, Dnajc2, Orc5, 6030443J06Rik, 5031425E22Rik, Tomm7, Snhg26,
Slc4a2, Agap3, Mir671, Rheb, Xrcc2, Paxip1, Gm43610, Gm42450, Abhd1, Eif2b4, Snx17, Gm43852, Gm43851, Add1, Mir7036b, Gm42867, Afap1, Wfs1, Gm26647, Tmem128, Nkx3-2, Lcorl, ENSMUSG00000029089, Gm40304, Rbpj,
Stim2, Pcdh7, 4932441J04Rik, 5830416I19Rik, Rfc1, Gm42725, Ube2k, Pds5a, Phox2b, Shisa3, ENSMUSG00000106947, ENSMUSG00000106837, Sgcb, Gm43799, Chic2, Gsx2, Kit, ENSMUSG00000107061, Gm28865, Gm24524, Ythdc1, Grsf1, Gm19619, Cdkl2, Uso1,
Shroom3, Mrpl1, Gm42602, Gm42601, Antxr2, Gm42759, Vamp9, Hnrnpd, Sec31a, 5430416N02Rik, ENSMUSG00000098711, ENSMUSG00000098793, Gm42690, Lin54, ENSMUSG00000088742, Gm19620, Gpat3, ENSMUSG00000087611, Wdfy3, ENSMUSG00000106492, Arhgap24, Gm25721, Klhl8, Hsd17b11, Spp1,
Gm42793, Gbp11, ENSMUSG00000105826, Lrrc8d, Zfp644, Gm28039, Cdc7, Gm26692, ENSMUSG00000105421, Rpl5, ENSMUSG00000072769, Tmem271rt, Idua, Crlf2, ENSMUSG00000072762, A430073D23Rik, Ankle2, ENSMUSG00000104970, Ddx51, Noc4l, Chek2, Hscb, Crybb2, ENSMUSG00000104576, 2900026A02Rik,
ENSMUSG00000085713, Coro1c, Ung, Git2, 4930515G01Rik, Oasl2, Rnf10, Sirt4, ENSMUSG00000094377, ENSMUSG00000096243, Gm13842, C330018A13Rik, ENSMUSG00000086047, ENSMUSG00000088085, Gm43785, Gm43274, Slc8b1, Dtx1, Naa25, Mapkapk5, Gm43571, Sh2b3, ENSMUSG00000104872, Pptc7, Atp2a2,
Anapc5, Gm15747, Gm42907, Lrrc43, Diablo, Mir7647, Gm42651, Clip1, Mphosph9, Mtrfr, Cdk2ap1, Kmt5a, Tmed2, Gtf2h3, Eif2b1, Atp6v0a2, Ncor2, Aacs, Tmem132b, Slc15a4, Gm43474, Sumf2, Nupr2, Tpst1, ENSMUSG00000088123,
Ncf1, Mir3965, Rfc2, Bud23, Dnajc30, Bcl7b, ENSMUSG00000106913, Nsun5, Tmem120a, Gm5050, Fis1, Plod3, Znhit1, Srrt, ENSMUSG00000106058, Ephb4, ENSMUSG00000106476, ENSMUSG00000106237, Tfr2, Ap4m1, Mcm7, Cnpy4, Taf6, Zfp68, Gm42815,
A430033K04Rik, ENSMUSG00000098690, Cox19, Gpr146, Zfand2a, ENSMUSG00000064694, Gm43195, Mad1l1, Amz1, ENSMUSG00000093344, Gm43397, Grid2ip, Tecpr1, Gm43267, Zkscan14, Zkscan5, Rnf6, Rpl21, Rasl11a, Gm26597, Slc7a1, 8430423G03Rik, Gm15408, Hmgb1, Uspl1,
Mm2pr, N4bp2l1, N4bp2l2, Vps50, Pon3, Gm20619, Dlx6os2, Glcci1, A430035B10Rik, Coxfa4, Phf14, Tfec, Cav2, Met, Capza2, Cped1, Ndufa5, Asb15, Zfp800, Snd1, LOC118567373, Impdh1, Irf5, Smkr-ps, Nrf1,
Mest, Mir29b-1, Mir29a, Gm27019, Podxl, Akr1b1, Mtpn, Chrm2, 9330158H04Rik, Zc3hav1l, Luc7l2, Hipk2, 1700025N23Rik, Dennd2a, Tmem178b, Agk, Trbv1, Gm38276, Gm38294, Casp2, Tpk1, Cntnap2, Rny3, Gm22122, Lrrc61,
Gm5111, Gm45021, Tmem176a, Tmem176b, Malsu1, Igf2bp3, Tra2a, Ccdc126, Fam221a, Snx10, Hoxa1, Hotairm1, ENSMUSG00000098537, Hoxa3, Gm28308, Hoxa9, Hoxa10, ENSMUSG00000081872, ENSMUSG00000094527, Nod1, Mindy4, Herc3, Ndnf, Gm31520, Gng12,
ENSMUSG00000053442, Igkv2-112, ENSMUSG00000106187, Igkv15-101, Igkv10-95, Igkv12-89, Igkv4-86, Gm43710, Igkv4-77, Rpia, Rmnd5a, Rnf103, Sftpb, Rnf181, Sh2d6, Tgoln1, Dnah6, ENSMUSG00000108264, Gcfc2, Eva1a, Hk2, 1700003E16Rik, Wdr54, Mthfd2, Gm43890,
Gm25054, Ankrd53, Zfp638, Spr, Rab11fip5, Add2, Timcc, Pcyox1, Gm28720, Gm43936, Aak1, Gm44417, Antxr1, Gm44414, Arhgap25, Gm44198, Rab43, Gm44204, Gm44123, Slc6a6, Nr2c2, Gm20705, Gm20696, Eif4e3, Chl1,
Gm44439, Itpr1, Bhlhe40, 0610040F04Rik, Thumpd3, Gm43868, Setd5, Brpf1, Gm43935, Tada3, Arpc4, Cidec, Jagn1, Emc3, Fancd2, Gm44199, Tatdn2, Gm26982, Atp2b2, Atg7, Gm44079, Tmem40, Mbd4, Ift122, Tmcc1,
ENSMUSG00000082474, Washc2, 9530062K07Rik, Zfand4, Depp1, Ret, Fbxl14, Rad52, ENSMUSG00000097831, Wnk1, Ninj2, Ccdc77, Hdhd5, Slc25a18, Gm44148, Iqsec3, Phc1, Aicda, Gm16557, Gm5112, Necap1, Clec4a1, Clec4a3, C1ra, Gnb3,
Pianp, Akap3, 9330179D12Rik, ENSMUSG00000056771, Foxm1, Rhno1, Itfg2, Fkbp4, Gm10069, Clec12a, Clec1a, Klrd1, Klrk1, Magohb, Gm44958, Dusp16, Cdkn1b, Lockd, Atf7ip, Gm44140, H4c16, Gm43969, Aebp2, Pyroxd1, Gm7457,
St8sia1, ENSMUSG00000107839, Etnk1, Sox5, Bcat1, Rassf8, ENSMUSG00000085658, Bhlhe41, Itpr2, Med21, Pthlh, Gm17216, Tmtc1, Sinhcaf, ENSMUSG00000085355, Etfbkmt, Resf1, Myadm, Tarm1, Rps9, Pira12, Lair1, Rdh13, Ppp6r1, Gm44878,
Ube2s, Isoc2b, Isoc2a, Nat14, Ssc5d, Zfp784, U2af2, Gm45133, Epn1, Zfp787, Gm45841, Zfp444, Zfp606, 1810019N24Rik, Zbtb45, Mzf1, Lig1, Zswim9, Nop53, ENSMUSG00000093249, C5ar2, Ccdc9, Sae1, Gm29442, Gm25815,
Vasp, Fosb, Gemin7, Gm16174, Zfp180, Zfp235, Zfp428, Pinlyp, Xrcc1, Gm4598, Arhgef1, Pou2f2, Gsk3a, Cxcl17, Ceacam1, Ceacam2, Bckdha, Exosc5, Hnrnpul1, Rab4b, Blvrb, Sertad3, Prx, Zfp607b, Zfp59,
Zfp780b, Supt5, Zfp36, Gm44710, Paf1, Med29, Nccrp1, Sirt2, Nfkbib, Hnrnpl, Gm44702, Rasgrp4, Catsperg1, Zfp790, Zfp74, ENSMUSG00000063623, Zfp14, Zfp260, Zfp382, Cox7a1, Capns1, 1700020L13Rik, Alkbh6, Nfkbid, Lin37,
Cox6b1, ENSMUSG00000100029, Lsr, Fam187b, Gm10640, Pdcd2l, Gpi1, Garre1, Cebpg, Rhpn2, 1600014C10Rik, Plekhf1, AW146154, Gm20449, Zfp975, Cd33, Ctu1, ENSMUSG00000108783, ENSMUSG00000088439, Shank1, 1700008O03Rik, Napsa, Pnkp, Med25, ENSMUSG00000109111,
Scaf1, Rras, Nosip, Prrg2, Fcgrt, Pih1d1, Aldh16a1, Dhdh, Nucb1, Dbp, Sphk2, Rpl18, Emp3, Saal1, Gtf2h1, Hps5, ENSMUSG00000109637, Gm44969, Mrgpra6, Mrgprb12-ps, E2f8, Gm18559, Nav2, Slc6a5, Nipa2,
ENSMUSG00000087178, Herc2, Gm34121, Ube3a, Peg12, Gm27252, Klf13, Gm45054, Tjp1, ENSMUSG00000069196, Agbl1, Pex11a, Wdr93, Arpin, Zfp710, Gm44951, Sema4b, Ngrn, Prc1, Rccd1, Unc45a, Man2a2, Iqgap1, Sec11a, Pde8a,
Ap3b2, Ramac, 3110040N11Rik, Gm45845, Gm45016, ENSMUSG00000109383, Gm44991, Tlnrd1, Ctsc, Tmem135, Gm44995, Fzd4, Prss23, ENSMUSG00000062235, Tmem126b, Ccdc90b, Pcf11, Gm26981, Ndufc2, Myo7a, Tsku, Lrrc32, Thap12, ENSMUSG00000086477, ENSMUSG00000109149,
Wnt11, Uvrag, Gm45185, Dgat2, Map6, Gm26705, Serpinh1, Tpbgl, ENSMUSG00000108985, Kcne3, Gm34821, P4ha3, Arhgef17, Gm44545, Atg16l2, ENSMUSG00000073985, Lamtor1, Tomt, Lrrc51, Xntrpc, Rnf121, Xndc1, Or51r1, Trim68, Or51d1,
Olfm5, Trim6, Rrp8, Ilk, Ric3, Akip1, Gm23100, Zfp143, ENSMUSG00000073867, Gm45819, Sbf2, Irag1, Ctr9, Gm45355, Btbd10, Far1, Copb1, A730082K24Rik, Itpripl2, Ccp110, Vps35l, ENSMUSG00000108979, Rexo5, Eri2, Lyrm1,
Ubfd1, Ears2, Dctn5, Palb2, Gm45847, Gm45846, Kdm8, Spns1, Rabep2, Atxn2l, Eif3c, Cln3, Apobr, Nupr1, Coro1a, Sez6l2, Asphd1, Mvp, AI467606, Zfp771, Dctpp1, Itgal, Zfp747, Bcl7c, Mir762,
Zfp668, Fus, Pycard, Gm45205, Rusf1, Tial1, Gm32816, Gm44674, Sec23ip, Gm44672, Tacc2, 2310057M21Rik, ENSMUSG00000109137, Oat, Nkx1-2, Uros, Bccip, Ptpre, Glrx3, Gm45682, Ppp2r2d, Mapk1ip1, Bnip3, Pwwp2b, Inpp5a,
Ifitm1, ENSMUSG00000110355, Ifitm6, Rnh1, Tmem80, Deaf1, Pnpla2, ENSMUSG00000109958, Gm19094, Tnni2, Igf2, Igf2os, Cd81, R74862, Tssc4, Dhcr7, Ccnd1, Arhgef18, ENSMUSG00000089956, Lrrc8e, Cers4, Shcbp1, Efnb2, ENSMUSG00000040467, Gm32540,
ENSMUSG00000085573, ENSMUSG00000092656, Sox1, Gm15348, Gm7669, Coprs, ENSMUSG00000084945, Angpt2, Gm20797, Slc25a15, 1810012K16Rik, Gm45412, Nsd3, Gm45411, Thap1, Gm45371, Erlin2, Mak16, Wrn, Purg, Gsr, ENSMUSG00000088856, Gtf2e2, ENSMUSG00000049476, ENSMUSG00000110015,
Dusp4, Gm6213, Vps37a, Cnot7, B430010I23Rik, ENSMUSG00000085672, Tlr3, Gm45542, Ccdc110, Lrp2bp, Casp3, Primpol, Gm45479, Gm45481, Cdkn2aip, E030037K01Rik, Hdnr, Sap30, Clcn3, Sh3rf1, Klhl2, ENSMUSG00000087266, Csgalnact1, Ints10, Lpl,
Zfp869, Hapln4, Cope, Ddx49, Crlf1, Kxd1, Lsm4, Mast3, Ano8, Colgalt1, Jak3, B3gnt3, ENSMUSG00000110473, Zfp882, Zfp961, ENSMUSG00000083922, ENSMUSG00000093276, F2rl3, Large1, Prmt9, Lsm6, Gm30329, Mmaa, Smad1, Gm45602,
Otud4, Smarca5, Tbc1d9, ENSMUSG00000074228, ENSMUSG00000082136, Scoc, Tecr, Gipc1, Ddx39a, Samd1, Zswim4, Yju2b, Ier2, Prdx2, Rnaseh2a, Thsd8, Dhps, Zfp791, Dnaja2, Neto2, Mir8109, Siah1a, ENSMUSG00000074178, ENSMUSG00000098534, Zfp423,
Adcy7, Gm45640, Gm45662, Irx3, ENSMUSG00000046413, ENSMUSG00000109669, Gm30606, Gm45774, Mt1, Nup93, Herpud1, Gm15890, Nlrc5, ENSMUSG00000097194, Polr2c, Ccdc102a, Adgrg3, Usb1, Zfp319, Cklf, Nae1, Ca7, Edc4, Gm45752, Nfatc3,
Rpl10-ps2, Nfat5, Hp, Cog4, Sf3b3, St3gal2, Ddx19b, Rfwd3, Mlkl, Mir1957b, Znrf1, Zfp1, Adamts18, Wwox, Maf, Dynlrb2, Gcsh, Gan, Plcg2, Mbtps1, Gm15898, ENSMUSG00000104484, Irf8, Fbxo31, Klhdc4,
ENSMUSG00000077421, Piezo1, Cdt1, Gm45743, Rpl13, ENSMUSG00000064450, Cdk10, Fanca, Gm38092, Ccsap, Fam89a, Egln1, Gm16237, Sipa1l2, Nrp1, Mir1903, ENSMUSG00000075864, Gm10722, Gm11168, Gm10720, Gm10715, Mir101c, Dcun1d5, Dync2h1, Mmp8,
Birc2, Birc3, Maml2, Mtmr2, Fut4, Panx1, Zfp26, Fbxl12os, Gm48069, Dnmt1, Icam1, Slc44a2, Gm39302, Ldlr, ENSMUSG00000097155, Plppr2, Prkcsh, Odad3, Zfp810, Herpud2, Gm29642, Vps26b, Ncapd3, St14, Prdm10,
4930517E14Rik, Gm27201, Ets1, ENSMUSG00000110774, Srpra, Foxred1, Cdon, Gm25630, Hyls1, Pate2, Pate1, Chek1, Slc37a2, Gm48081, Msantd2, Or8b1, Gm48127, Gm48129, Gm16096, Gm36435, Tbcel, ENSMUSG00000087456, Usp2, Cbl, C2cd2l,
Dpagt1, Vps11, Gm47230, Ift46, Tmem25, Gm48702, Ube4a, Mpzl2, Gm47964, Bud13, Gm47198, Gm5617, Rbm7, Zbtb16, Bco2, Il18, Dixdc1, Ddx10, 4930550C14Rik, Npat, Atm, Psma4, AY074887, Neil1, Scamp2,
Celf6, Pkm, ENSMUSG00000052143, Gm5122, ENSMUSG00000111180, ENSMUSG00000088743, 2300009A05Rik, Gm16759, Snapc5, Tipin, Rab11a, Hacd3, ENSMUSG00000095738, ENSMUSG00000095892, Pdcd7, Rbpms2, Zfp609, Pclaf, Herc1, Gm23428, C2cd4b, Gm19987, Anxa2, Rnf111, Mindy2,
Zfp280d, Gm27253, Nedd4, ENSMUSG00000096559, Myo5a, Tmod3, Elovl5, Fbxo9, Cgas, ENSMUSG00000091147, Cox7a2, Cdc50a, 4930429F24Rik, Htr1b, Mei4, Irak1bp1, Gm37307, Bckdhb, Gm36278, Tbx18, Gm37374, Gm47620, Gm47409, Gm47410, Gm29608,
Ctsh, Tbc1d2b, Gm37477, Gm37545, Plod2, B430319G15Rik, Gm37805, Trpc1, Atr, 1700065D16Rik, Lrrc78, ENSMUSG00000062933, Nmnat3, Rbp2, Mrps22, Faim, Cep63, Anapc13, Trf, ENSMUSG00000085168, Cpne4, Rpl29, Acy1, Mapkapk3, 6430571L13Rik,
Nprl2, Cyb561d2, Zmynd10, Ifrd2, Gm16343, Rbm6, ENSMUSG00000088955, Rhoa, Tcta, Usp4, Prkar2a, Shisa5, Trex1, Nme6, ENSMUSG00000070282, Ptpn23, Setd2, Ccrl2, Lrrfip2, Mlh1, Epm2aip1, Arpp21, ENSMUSG00000089718, Fbxl2, Glb1,
Tmppe, Cnot10, Dync1li1, Cmtm8, Osbpl10, Stt3b, Gm33460, Gm45897, Dlec1, Acaa1a, Cx3cr1, ENSMUSG00000111792, ENSMUSG00000111498, Eif1b, D830035M03Rik, 5830454E08Rik, Ctnnb1, Sec22c, Snrk, Ano10, Gm47126, Gm26797, Gm47137, Gm47136, Tcaim,
1110059G10Rik, Kif15, Ccr1, Ccr2, 2010315B03Rik, Ppp2r3d, Clcn5, Syp, Prickle3, Gpkow, Tfe3, Pim2, Mid1ip1, Ddx3x, Kdm6a, Gm14636, Chst7, Ndufb11, Rbm10, Uba1, Usp11, Cfp, Steep1, Cul4b, Thoc2,
Ocrl, Zfp280c, Gpr119, Rbmx2, Firre, Rap2c, Mbnl3, Hprt1, Mcf2, Mtmr1, Mir2137, Haus7, Srpk3, L1cam, Flna, Rpl10, Mir7091, Plxna3, Ikbkg, G6pdx, Pls3, Eif2s3x, Fam90a1b, Apoo, Msn,
Pja1, Nap1l2, ENSMUSG00000098262, ENSMUSG00000081004, Ftx, ENSMUSG00000099126, Tlr13, Hmgn5, Chm, Pabpc5, Pcdh19, Nox1, Gla, Hnrnph2, Armcx4, B230119M05Rik, Rbm41, Col4a5, Nxt2, Tmem164, ENSMUSG00000084637, Ribc1, Smc1a, Tspyl2, Mageh1,
9530051G07Rik, Gm15207, Syap1, Ctps2, Piga, Glra2, ENSMUSG00000087677, Tlr7, Gm15261, Kdm5d
